positive regulation of SMAD protein signal transduction
Gallus gallus, Gene Ontology annotations

Any process that increases the rate, frequency or extent of SMAD protein signal transduction.

Identifier: GO:0060391
Parent terms: is a regulation of SMAD protein signal transduction; is a positive regulation of transmembrane receptor protein serine/threonine kinase signaling pathway; is a positive regulation of intracellular signal transduction
Regulates: positively regulates SMAD protein signal transduction
Aspect: biological process
Evidence codes: IEA electronic annotation; ISS sequence or structural similarity

Genes annotated directly (1):
- TGFB2 (transforming growth factor beta 2): involved in, ISS; IEA

Genes annotated directly: involved in, IEA (14):
GDF5, ATVR1, GDF11, DAB2, INHBA, BMPR1A, BMP6, GDF6, BMP5, BMP7, ATOH8, BMP4, BMPR2, BMP10
